# RELB (RELB proto-oncogene, NF-kB subunit) (part 1 of 4)

Organism: Homo sapiens
Source: TFLink, small- and large-scale evidence

Targets (11223):
TLNRD1, NAP1L1, CELF3, PES1, SERTAD4, OSGEP, TTYH2, SMUG1, MYO6, SF3B6, TXNDC12, ZC3H7A, SLU7, DDX55, KIAA0319L, ZMYM3, FFAR2, PNPLA6, MED18, VILL, BCL7B, TMEM242, FAM219A, CDK2, ZDHHC3,
TFF1, DPYSL2, MTF2, CEACAM6, CAPN14, UFSP1, IFT57, DPY19L4, ZNF550, GRAP2, ACBD7, CORO1C, ANKRD23, CDCA2, CCNQ, HLA-C, TRAJ24, TSC22D4, TAFAZZIN, KHDC1, TRMT10C, OSBPL8, ITGB2, GARNL3, SLC2A6,
RAD51B, ZNF487, GP1BA, LRRC8C, MAX, CDK10, SLC35D2, ZNF491, ATAT1, CYFIP1, UBE2V1, CELSR2, KCTD13, ATP13A3, PDAP1, ADK, IFT70B, DNER, ZNF19, CWC22, TRMT61A, PLAAT2, ZFP30, ZNF177, ACOX2,
C8orf44, CLEC6A, CARF, VRK1, IMMP1L, BIN1, ZNF114, KRTAP2-4, ADAMTS9, SPA17, C17orf67, MADCAM1, VOPP1, NT5C3A, DCP2, TNNI3, HPCAL1, LRRC43, PKN1, ZNF407, ANKRD26, COX6A1, NFAT5, RIDA, OAS3,
PPAT, BCAS2, PTCD2, IDH1, RARS1, MAPK10, CAMK1, ENTR1, MED7, L3MBTL4, NTAN1, ANP32A, FSTL3, SGPP1, SPINDOC, PCDH1, RBM8A, HAUS1, ACSS1, GORAB, GPR78, UBE3C, SEC22A, PHF2, ANKRD27,
CSNK2B, DAGLB, ABCA6, ASB9, GTF2I, SRSF6, JUN, DMAC2L, TMEM170A, RNF146, SNRPB, PTPMT1, ATP6V1A, UTP15, WDR37, SFRP5, CLEC17A, CDK12, WDR54, NDUFA5, DNAJC25-GNG10, BTF3L4, SYNJ2, EPB41L4A, MINPP1,
RPS6KA4, ELK1, GASK1A, TLR4, MED14, RAB13, OVCA2, C2, DNAI7, UBQLN1, GSDMA, LPGAT1, TRABD, KHNYN, ALS2CL, BAP18, ZER1, ARHGAP44, RAB18, DDR1, NEK7, PSMB1, KRCC1, VCF1, MYPOP,
C2CD2, ABCC3, TNKS2, TRIM14, DNMT3B, SMG1, DHX15, CATSPERE, BRMS1L, CNTRL, PGAM5, BUB3, ALDH1A2, APBA2, ZNF320, ICAM1, SLC9A8, KCTD21, PIH1D1, ZNF775, SMIM15, CBLL1, GAS2, SPMIP4, RIGI,
ZNF575, RIN1, FAM3A, STK32B, CNR1, DGUOK, MAP3K7CL, EEFSEC, CEACAM1, SLC4A1AP, OCIAD1, SLC25A10, MIER2, AP1S2, GRK1, MRPL11, PHEX, SIRT2, SLC35D1, ACRBP, ZNF430, CTSH, BPGM, NRBP2, SNAPC5,
CPNE2, SCRN3, MALT1, POLR3C, COG1, POU6F1, ADI1, FOXK2, FARS2, MCM6, TNRC18, USHBP1, GMPPA, PSEN1, EEA1, ZNF519, TMEM8B, LSM10, KIT, SNTB2, DOCK1, ANP32B, GMEB1, ADSL, SHANK2,
TNFRSF25, MS4A6A, RAD51AP1, TMEM52, EIF4G2, RNASEH2B, SDK1, PAN2, UBE2C, KCNH2, MSTO1, CYP17A1, N4BP2L2, DOC2B, DBP, CTSZ, SCG5, RRP8, MSX1, ERN1, NRG1, MYOD1, CDHR2, PLPBP, FTL,
CHMP1B, CXCL3, ZAR1L, DPP6, LRRC34, MTIF2, ATP6AP2, ACP2, HNRNPDL, ATP11B, MT-ATP6, TUBG2, SH3D19, RPS8, RPUSD1, CRAMP1, SOS1, ADAM18, ZBBX, CHMP3, CDCA8, CCAR2, CD2AP, RPS20, COL20A1,
PODNL1, MGA, CCT7, IL10RA, UACA, MRPS23, DHRS9, MSRB1, F8A1, WDR82, RFFL, VTA1, FAM218A, RALB, S100A10, EDC4, LPIN2, KDM4F, PEPD, SRR, STARD7, FTO, LRRK2, ZNF398, RNF38,
CC2D1A, PUS10, STK36, MACC1, SYNJ2BP, MED25, TRIM45, FIBIN, SLC71A2, GRIN2D, STX16-NPEPL1, TIMM9, SAP18, DDX39B, ARHGAP8, FRY, ABHD14A, MCUB, EML1, PRKCH, DOCK4, TRPV2, ADSS1, PPWD1, PIGO,
SRPK1, CCDC107, NHERF1, MRPL20, TCTN1, FITM2, AGO3, DGKD, SERPINE1, SEPTIN2, SLC25A19, GRAMD1C, ZNF592, MLLT10, PIPOX, SMC3, CIMAP1C, PCDHGB2, AURKA, ZNF843, ITFG1, SNED1, SCRIB, DNAJC14, CENPP,
CCNC, MTHFD1L, MED6, SLC3A2, MT-ND1, VAMP3, EIF3E, COG3, RFNG, DNAJB6, SUPT6H, EPM2A, FPGS, VAV1, HCCS, KCNB2, RBBP5, COA6, BATF3, ELMO1, LONRF1, SLC39A14, RNF220, USP3, TRIM65,
IGHMBP2, CD164, CCL4, RUNDC1, RASSF10, NTPCR, NKIRAS2, BCO1, TNFRSF11A, YPEL3, PHF20L1, SLMAP, HSPA4L, METAP1D, CTNNA1, HOXA3, BAHCC1, CDK18, ELP5, CUEDC2, TTC21B, TRIM5, LIMD2, ZNF713, PPP4R3B,
EEF1D, TBX21, GFRA1, RFC4, PRKRA, HAUS3, IAPP, ZNF540, ATP13A4, MPP7, HMGN5, IL6ST, JADE2, ENOX2, MROH1, POLQ, TMEM53, SORD, RTEL1-TNFRSF6B, TMED2, SPTBN4, LTK, BAZ2B, ZNF605, CEP250,
SV2A, THBS4, AQP9, NOS3, SURF1, ACTR2, TAF6, SLC52A2, CISD1, BSG, CDON, ZBTB45, NOP58, HECW2, MCM3, AMT, SMARCA4, ACAD8, NT5M, GPR55, ZNF530, COMMD2, KLHL22, CFAP298, PARP8,
FIP1L1, SMIM26, SIRT3, SACK1D, H2AC20, TIGD4, ZZEF1, GALNT18, FLVCR1, MSL3, TMEM82, UBA7, G6PD, ACLY, TMEM94, ANAPC13, ZNF248, VPS37A, TLCD3B, WTAP, TCEANC, JAM2, KNSTRN, ISOC2, SLC23A2,
PDZD11, TMEM131, HAPSTR1, DLGAP4, LRRC37A3, CCDC3, U2AF1L4, TATDN1, IBA57, TRIO, NUP42, LRG1, CCDC174, GANC, DNAJB13, TLK1, GPR87, MICOS10, MRRF, EEF2, COQ8B, ORMDL2, CNEP1R1, ZNF675, ROBO4,
PALM, TNFSF14, ADIPOR2, VDAC1, MLH1, KAT7, ABHD5, RAP2B, TMX1, LZTR1, HMG20B, CWC25, GTPBP6, AP1B1, GOSR2, PLEKHJ1, TNFRSF21, MSH2, CCDC102A, SIRAL1, IRAK3, SPAG1, PAX8, BCDIN3D, PUM2,
TMEM120B, KLHDC2, ZC3H10, NCBP3, PDLIM2, ZRANB2, HNRNPAB, FAR1, BEGAIN, NHSL2, FOXO6, ACSM3, PTGES3, ST6GALNAC1, FRG1, WBP1L, SPTBN5, STARD8, ZNF846, XYLB, MAP2K3, CRK, HMBOX1, CNTD1, PDE8A,
ZNF385A, POU2F2, GNAI2, ACE, TMED4, PIGG, SCFD1, TAS2R14, AQR, FOXP2, ADAM9, CCDC9, DCTPP1, RPAIN, MBL2, LYSET, RPL15, PLOD3, TEFM, CRLF3, DDX31, UPP2, SOD1, ANKHD1, RPLP0,
FIRRM, MCL1, EIF2B3, SLC25A45, RBM42, RRAGA, C5orf24, CEP290, SCGB2B2, MPC1, CLK2, SMAD1, POMT1, TNFRSF11B, PTBP1, ITGAX, IER2, AGPAT3, LGALS9, TMEM14A, APBA3, ABCB8, ZDHHC14, PISD, SLC9A3,
ALG10B, PRR5, POLB, EEF1E1, ATP12A, RBMX, CASP6, ABRACL, C17orf58, MASTL, LTA4H, MARCHF5, GK5, TTC13, CC2D2B, YJU2, C1QBP, CALR, AKAP13, ZNFX1, MAP1S, CEP55, KANSL1L, SLC10A2, ADAMTS13,
VMA12, MRM2, ELAVL1, LYRM9, HINFP, C19orf44, NDUFAF4, DAG1, BANF1, KLF6, CD37, TTC17, PLAT, PHAX, MAOA, ZBED11, MTTP, CFAP221, GPRIN1, EDN1, RSPO2, SNX12, TRAPPC2L, CYP2B6, MRPL22,
POP4, SPIRE2, RNGTT, GPT2, RPS6KA2, ISG20, MATK, STXBP6, SUPT5H, ITFG2, PRDM16, UQCRQ, RPS26, ATXN2L, STARD3, IL40, GEN1, SSH3, SPATS2L, HINT3, BYSL, SCLT1, GMPR2, FERRY3, B2M,
SLC30A8, FXYD6, DNAI1, KLF5, ITPR3, PACRGL, HS3ST1, MYF6, BRI3BP, RPP25L, JADE1, RAD51C, CUTC, ZNF566, CCR1, HSD17B10, FBN1, TRIAP1, PRKAR2B, ETF1, NEDD9, ZNF334, ALKBH7, TUBA4B, TXNRD1,
SCAMP3, TNKS, TASOR2, NUBPL, ZDHHC17, ZNF345, MAP1LC3A, AIFM1, FXYD2, TBL1X, ZBTB35, LILRB3, GAA, FAAP100, MED23, RNF115, CCND2, ZBED4, RSU1, FERMT1, SACS, SBDS, CC2D1B, USP45, SMYD4,
RRAS, MFSD12, IL23R, TRIM7, RTRAF, NAIF1, DENND4B, LSP1, NSRP1, PRDX6, EVA1B, TCTN3, SMPD2, LNP1, CCNL2, TTLL10, FKBP11, ARID5A, CHRM3, PDRG1, TPCN1, TRIM35, SCML2, MDP1, PGM3,
UBE2S, EIF4ENIF1, PQBP1, SLC35E3, KCNIP3, OGFRL1, TTC31, OSGIN2, MAP2K7, SERP1, PCBD2, IL1RN, CRCP, OLA1, WDR1, ZNF321P, SELENOF, ZNF594, MYO18B, MAD1L1, BUD13, ERC2, KLHL32, DRC2, TBC1D17,
PEBP1, STK24, EXOC3, LPCAT3, AJM1, APH1B, MAB21L4, PSMG3, PELP1, S1PR2, ZNF570, SYNRG, TBC1D2, ETS2, DEMA1, CSTPP1, SLC25A4, EHD4, STX17, ZNF396, IFNB1, TMEM161A, MPP2, NEK10, MC5R,
DPH2, CCNY, HOXA6, MIA, MED29, RPA2, DCLRE1A, CFAP206, ZMAT4, LMNB1, LARS1, RFK, REST, CRHR1, TRAPPC10, CHD1L, TMEM209, G6PC3, ALG9, REX1BD, KIAA1210, MTLN, SCNN1A, GPR157, ECSIT,
BCLAF3, CALHM2, MRPS22, HTATIP2, SEC62, NLRP3, ABCD2, TGM2, LAMTOR2, COG6, NBPF19, RRBP1, WARS1, LRRC3C, DEPP1, CNNM4, TENT5D, USP24, SMC2, ARMC8, PPA2, C18orf54, IMP4, TTL, EXOSC7,
SMNDC1, COPS8, EFCAB6, TIGIT, RAD54L, COX4I1, TMC8, ABCA3, CTXN3, AGBL3, MED1, SOX12, MRPS16, GPR17, ZNF205, PWP1, AGO2, CCDC88A, PPP1R2, WDFY1, ANAPC5, KMT5A, BRAP, GPSM2, ZNF490,
PCK2, TRIM24, GABPA, MAPK14, RPAP2, ASPSCR1, C8G, GMDS, ANKRD17, CIRSR, CNBP, OGFOD1, GPN1, PEX11B, TIGAR, BTN2A2, SPRING, ARK2N, TRMT2A, BCHE, TSPAN14, LTN1, ZACN, PNLDC1, TENT5C,
VPS45, FAAP20, ZNF516, RAB5IF, THG1L, MX2, KAT8, TMA7, LY96, ZNF823, ABCD4, IFNG, KIFAP3, TICAM2, ANAPC16, LMAN1, APBB1, SPG21, SLC35A2, HSD17B12, PTP4A1, UBXN4, AKAP14, ARFRP1, RECQL,
CYB561A3, SPTLC2, ZC3H15, KRT13, TCHP, ASH2L, INCENP, TBC1D10C, TTBK2, GBA1, AHSA1, SMARCC2, ILF3, NSUN5, CYP2E1, ZNF688, CCHCR1, FAM193B, STMP1, HDAC7, WWP2, NICN1, ODAD3, AP1S1, WAS,
CD27, LPP, AVPR2, ARHGDIB, EFR3B, CIT, BACE2, THOC2, ASL, MITF, CHRND, ZNF680, TP53, TTBK1, BARHL2, CPT1B, TCEAL5, CIAO3, SLC39A7, JOSD2, BRD10, CADM4, NAV2, MFSD6L, TCAIM,
RAB1A, TMSB4X, SLC30A9, RND2, SIN3B, H1-0, DCTN6, SPAG5, PSMC5, ZFP90, TSPAN4, KIF23, IER3IP1, RNF31, BLM, ITIH1, TXNL4A, NEK2, SNRPN, TRIB1, GCSAM, TMEM43, PDE1B, CCDC61, SNAPC4,
CCL3, SLC4A1, C1orf21, ARMH4, CHP1, SEPHS1, H2BC26, TCP11L2, CCAR1, PLA2G2D, TRMU, THOC6, ZBTB21, ZNF485, HPS3, LUC7L, TRAM1, BBS7, ZMYM5, PIP5K1C, RASSF3, MRPS18A, ATG4B, BNIP5, MOB4,
TDRD7, RGS14, MSH5, ARHGEF37, RAB29, HNRNPU, YIF1B, GOLM1, CCNB1IP1, GJA10, UTP25, OXTR, RBM23, PIK3C2B, HAT1, RFX1, TLCD5, TMSB15A, SYNCRIP, KLC1, IGSF9, PDE6B, STARD9, SFTA2, DDX47,
STAG1, HYOU1, MYLK3, SUMO1, SLC4A7, DLGAP3, SELENOW, METTL6, SHKBP1, CCL4L1, DCAF1, LGI4, WDR44, NCR3, THAP3, GTF2F2, TMTC2, EIF3M, SEZ6L2, TNFAIP1, SMPD1, TMEM63A, AP1M1, CLASP1, SIK3,
PCNT, ARPP21, TTC23, WHRN, SNRPD1, ITPKA, KCTD20, INTS10, MAP1LC3B2, MLF2, EXT1, TMEM67, PCGF1, GET1, TM7SF3, DNAJC2, IMMP2L, HIF3A, TSSC4, RPRD1B, XYLT1, TRIM15, RAB3D, FYCO1, LHFPL1,
MACIR, OSBPL7, TRAPPC3, PIK3R3, DNAJC28, TIGD6, SEPTIN8, CAST, MTHFR, ZNF678, ICA1L, STX6, PAK6, PREB, ETV3, TNFSF15, DHX8, PDXK, LSM11, BZW2, AGBL2, DDX3X, NFKBIE, SAMD14, IL4I1,
SSNA1, GSDMD, GINS4, SFT2D2, CEP152, NTNG1, PIGR, PAM, KAZALD1, PATJ, ACD, PRC1, CDC42, RIT1, TMUB2, RPF2, TOB1, SLC30A6, ZNF555, TBCE, BCKDHB, RPS7, TERF2, S100PBP, RAD9B,
ASCC3, HSF1, HDDC3, C5orf22, WWC3, MORC3, SINHCAF, RBP1, NEDD8, VGLL4, MYEOV, TAF4B, CATSPERG, UXT, IQCE, SLC25A36, ARL2BP, RPP38, ARPC4, THADA, ROBO1, MYOM1, PRPF6, BLOC1S5-TXNDC5, AP3M2,
FN1, FLCN, ETS1, TMEM216, EYA3, ME2, STK32C, ZNF215, DGAT1, XPO5, INHBE, DYNLT1, ALOXE3, SIRPB1, USF2, PAK2, DNAJC9, INPP5K, SMAD5, POLR2G, FAR2, GOT1, KCNN4, MARCHF7, ELAC1,
SRRM3, HDGFL2, MAP7D1, RRAD, DNM1, ZNF425, MED20, EDDM3A, CISH, APOL3, ITPA, ZFAND2A, RWDD3, MDGA1, EGLN3, VASP, MMAB, THOC1, SCOC, ERBB2, AAK1, TJAP1, ARHGAP35, ABCC6, SNRNP200,
MRPS34, GTPBP2, KIF3B, ZNF146, ZNF136, CEP44, HSPE1-MOB4, FAM204A, THRAP3, DAPP1, SCARB2, PKD1, TRPM2, RFXAP, HMGB4, PMS1, LENG1, SNX18, TFRC, ARHGEF3, KIF2A, SLC12A7, C22orf39, MUTYH, BSCL2,
CEP131, ATP2C1, HES4, C5AR1, ZBTB25, USP8, PRPF40B, NBAS, ZNF655, VEGFA, LBH, ETV2, FAM156A, TATDN2, TM9SF1, TMOD1, TOM1L2, PJVK, STIL, TRAJ35, NID1, MKRN2, FRS2, RNF34, DNPH1,
PFDN5, PLEKHG5, YPEL1, COX7A2, ARHGAP9, RAVER1, PRORP, RXFP4, CNTNAP2, QTMAN, OR7C2, LARS2, CNOT3, TFIP11, MAD2L1, C11orf42, FAT2, TTC8, ZNF621, SORBS3, DHFR, COX11, TK2, GLOD4, WDR74,
SIX5, ZFPL1, TMEM106A, MGP, FMR1, PALM3, DLGAP2, CDK5, ETV6, SPRYD4, TCF3, TRIM40, PCYT2, SDHB, POLR2J3, PIK3CB, NR2F2, CNOT12, NADK, ZNF91, EZR, ANKRD22, UBR2, HEY1, NANP,
RAN, ANKRD34A, PRSS55, MRPL2, SPG7, PGBD2, NRROS, POLR2K, IGKV1D-8, PIK3CD, TIPE2, GLA, ZFAND2B, PVR, TPP1, DERA, RAMP2, LEPROT, DOLK, C4orf33, PRAME, PMEPA1, ARHGAP40, SCRT1, KRT9,
BRSK1, POLR3K, UBR5, AVPI1, PDS5B, OGA, ACTMAP, SPEG, SYT17, SLC25A20, VSIG1, FNTB, R3HCC1, IARS2, NSFL1C, TRIM41, RIN3, MCCC1, CUEDC1, MAP3K14, MICAL2, LLGL1, POU2AF3, MLST8, ZNF184,
MAB21L3, NICOL1, KRTAP12-4, HADHA, INTS1, TSR1, PABIR1, GJB1, EID2B, RFC3, DUT, TF, R3HDM2, CSF2RB, NEK5, ZBTB17, FBXL13, HLA-DRB1, KCNN2, GCN1, ZNF391, ZC3H12D, IRF1, SH3BGR, ISX,
ZBP1, PAQR4, KLHL11, RETREG2, HMGN4, TSPAN9, PRDM10, GPR63, ZFP64, ACTR5, CMKLR1, MBP, PPRC1, OTULIN, INHBA, TET2, CCDC69, CDCA7, ARL5A, SRSF1, PARP2, OBSL1, RPS29, RPL17-C18orf32, RPL36A-HNRNPH2,
CCDC57, PRDX5, AREL1, HSPBP1, CRYM, TMED9, DAZAP2, NEUROG2, DNAJB1, RNF181, DUSP10, NCKIPSD, MBD5, CSNK1A1, GTF2F1, DHX29, UBE2D2, CCNI, ATF7-NPFF, SOCS7, FASTK, FBXO41, PIP5K1A, IFI44L, LRTOMT,
EMC8, SLC4A8, WDR76, PPARG, NAXD, CETN2, KXD1, MESD, CLIP4, VPS8, TIMM13, PEX7, RPS6KA3, GNG2, SF3A3, CIB1, FASTKD5, RALGPS1, AIMP2, RNPC3, SPCS2, TNFRSF10B, AK7, CAPZA1, HPSE,
SIGLEC12, FLAD1, GLYCTK, TRAJ44, NSD3, AAMDC, CAMK1G, SLC35A4, DUSP11, NFKBIA, ZNHIT3, ACTR3C, SCYL1, NEO1, NKG7, EPHX1, CCNK, MED24, VTI1B, UBN2, SPOPL, ATXN7L3, KIAA1614, LRIG2, ZNF260,
SOWAHC, GLRX, ATG9A, SETDB1, JRKL, FGF13, ZNF79, NCAM1, ZNF277, ARID3A, CCP110, KIF13A, SNRPD3, MICOS13, SIGLEC6, MYCL, ZNF35, CACNA2D4, TKTL2, AGPS, ORC5, RMND5A, SUV39H2, SSH2, SP6,
COPB1, CASP3, GPR137B, ASB7, DAPK3, ANGPTL4, SULF1, CHERP, GTSE1, BCL2L13, ZBTB12, FYTTD1, RABAC1, CMTR1, YIPF1, PRPF38A, NARS1, CCDC136, TAS1R1, ALG3, ST3GAL2, ALDOA, HYCC1, WASHC2A, RAB28,
NUDT5, SDAD1, FBXO45, PEX10, ANAPC10, CD248, PIBF1, EDDM13, AMPD3, CCDC159, DNTTIP1, C21orf91, ETFBKMT, HNRNPA3, NCALD, CIP2A, CNOT4, SIGMAR1, AFMID, GLI4, TAPT1, CFAP276, AUNIP, IFT43, PROSER3,
GREM2, TASOR, TAL1, SDHC, TRIM68, ZNF583, RSBN1L, SLF1, TMEM143, TMC6, PRR14L, GON7, INTU, ZFR2, TMEM272, DNAAF1, PAK4, SLC25A30, NDUFC2, FGF11, ACAP2, THOC5, POLE4, VLDLR, CA5B,
FLII, MRPS18C, DRC12, BCORL1, FLOT1, NRSN2, EBI3, TSN, CEP83, CTC1, NACC1, TRIM3, COX18, DDAH2, OTUB2, SYBU, KCTD10, DLX1, KYAT1, GID4, PITPNC1, GPR158, RPA1, ZSCAN21, SSUH2,
C14orf39, SPAG16, TTLL4, STRIP1, INPPL1, ZBTB6, CPLANE2, ZSCAN16, NRBF2, C1orf105, WDR19, TMEM18, JUNB, INTS15, CCR3, TSPYL1, NIBAN1, NUMB, PYGO2, ASCL3, ZNF709, TPRG1L, PRMT7, CAPN1, TOMM40,
MTA1, GPD2, OBSCN-AS1, ACBD4, FEN1, TRAK2, BOD1, TMEM106C, ZNF148, BBS9, CENPO, BMP1, B4GALT5, OSCAR, ALDH7A1, THUMPD1, ZNF26, ARL15, TRIM28, FUCA1, CDKN1A, SEC61A2, ZNF141, NOC4L, RPL26,
ZP4, SS18L2, IRF7, MAPT, TALDO1, AFF2, TNIK, TMEM171, NOXA1, MCOLN1, LDLR, EXOC1, WDSUB1, MAP2K1, CITED1, CD22, HSPA1L, PDLIM1, KDM4D, CCDC28B, TPD52L2, HIBADH, SLF2, DHTKD1, DRC5,
PDSS2, DZANK1, GZMA, BRF2, RBM10, PSMC6, SRF, CYP2R1, ABI1, KPNA1, CLINT1, RBM6, SMARCAL1, ATP5F1E, FOXO3, CCL15, MAU2, SLC38A9, AGL, SPATA33, NSL1, ACSF2, CNPY3, HS3ST3A1, PHF8,
NKPD1, B3GAT3, NMT2, CDH22, ARPC3, EVPL, C2orf76, PPP1R13B, FASTKD3, ZNF32, USB1, LARP1B, BCCIP, CD4, LSM1, STAG3, COMMD3-BMI1, XPA, ANO6, ABCC8, TMED5, PACS1, ADGRB1, EFR3A, ORC2,
ZHX1, GANAB, HACL2, KATNB1, OAZ1, CENPT, SKA3, GDF15, DHDDS, SYT1, HNRNPUL2, TOP1MT, CNPPD1, RCBTB1, ATP5F1B, RAB11A, IFT27, CHEK1, DHRS13, RASGRP3, ARL16, CTTNBP2, BLNK, HAUS2, PPM1L,
GLG1, PGRMC2, CLEC7A, SKP1, SPACA9, ISLR2, CCL28, NCAPH2, CAND1, ARTN, MGAT1, GMCL1, FARSA, MYO5A, NUFIP1, ARHGEF25, DLD, SLC39A13, YBEY, PRKCE, KBTBD3, C6orf120, IKZF2, GABPB1, LAIR1,
FDX2, CARD18, RAD50, EPG5, UQCRH, SEC11C, ZNF329, ADAP1, RASGRF1, IL7R, TAP1, AP1AR, AKT1S1, ERAP2, TIMM22, CHURC1-FNTB, COPS2, MTERF3, FBXW4, EHD1, NFX1, XKRX, FGFRL1, WDR11, GRHL1,
MGLL, HMGXB3, TMEM25, RAP2A, CLNK, RBM18, ZNF780A, TMEM230, SMG7, FOXJ1, SYP, ANAPC7, HNRNPF, ZC3H18, QRICH1, ZNF410, RNF139, RNF2, FNDC3A, TRAJ13, RIPOR2, BCKDK, FOXN3, CSK, CEP43,
FMO4, ZNF24, CYRIA, SLC19A1, TRPV3, GTF3C5, ARAP1, MAN2A1, GMEB2, UQCR10, IL6R, CCDC51, RP9, MTF1, ARHGAP15, TJP3, SF3B1, STARD5, KLHL27, PRICKLE4, CDC25C, RNF8, HNRNPA0, GOLPH3, TESPA1,
VASN, TAB3, EIF3B, ANKRD13C, CRHR2, CXCL12, VSTM2L, TTPAL, LATS2, STX3, DBR1, TSPAN10, ZNF773, FGD6, OTOF, ZNF276, TPRKB, NAT9, PGLS, MARCKS, DKKL1, IL5, RXYLT1, CD68, REXO4,
WDR55, WWOX, CRLS1, FBLN1, NADK2, ACOT2, CDC7, BLOC1S5, DVL1, USP34, RBM17, AP2A2, RIOX1, GCLC, C19orf25, MYOCD, FUBP3, CENPQ, KCNK4, EID1, DHRS4L2, TAP2, SLC9C2, ZNF33B, NUP62,
IGF1, PHOSPHO2, FAM114A2, C2orf68, SLC25A22, CERCAM, ZNF850, ARID1A, ZSCAN30, STK17B, NUP43, OBSCN, ZC3HAV1L, TBCB, FRMD6, ADAM33, MT1X, ACVRL1, NAA20, MYL6B, LINS1, CNN1, ATG10, BBOF1, PDCD1,
TAOK1, TGFB3, POPDC2, KCNMB1, CPD, FMO5, OST4, TSTD1, ST3GAL6, FKBP2, RYK, LRCH3, TUBGCP6, BAG5, MGME1, EIF2A, AEN, IARS1, TMEM161B, PARK7, FOSB, PLA2G4B, DNAJC3, ASB3, PROKR1,
PLEKHO2, KCNH1, RP1, DDHD2, TRA2A, MATR3, GDPD1, PMFBP1, TSPAN12, STIP1, SH3GLB2, GOLGA5, RBM5, UGP2, COQ6, ABLIM3, KCNN3, TP63, FAM111B, PPA1, SYNPO2L, RANGAP1, IFI30, MARK3, CFAP161,
SPDYA, ZNF816, FSTL5, HSPA13, SMPD4, UBE2Z, INSIG1, GPBAR1, MACROD1, IQCC, NEMF, ZBTB2, ZDBF2, RPS3, MDH1, MRPL24, REELD1, TMEM9, NPTX1, UBE2H, ATP8B3, ZSCAN32, SYNE2, MICALL2, EXOC6B,
IRAG2, IL16, STX12, TBKBP1, DORIP1, ZFP69B, SPSB2, HNRNPUL2-BSCL2, RSAD1, SKIC8, ERBB3, ITGB4, ZCWPW1, RPUSD2, GNB1L, NEMP2, RNF113A, RAC1, SNX3, SYVN1, SLC66A2, TMEM116, RARA, SDF4, DXO,
OXSM, ADHFE1, SETMAR, H2BC21, RPP21, LMBRD1, CDH18, DENND6B, RCAN1, DPP4, CDKN1B, STAU1, MYH2, PPP1R15B, EIF4EBP2, PIGM, MTARC1, MAPRE1, SIRT5, PPP2R3B, HAAO, ETNPPL, FAM174A, TRMT13, KLRK1,
H3C1, YES1, ACADSB, ZNF236, ZNF778, EIF4H, TOR1AIP1, ORM2, PRDM1, BBS10, CAB39L, CENPE, SGK1, SNX8, MAIP1, NR4A3, CDCA5, CLHC1, RNPEP, TDRD12, CFAP210, INAFM1, HIPK3, CIDEB, FXYD5,
YJU2B, UBE2N, APOBEC3G, PGS1, DDX39A, MAP9, TRAK1, MRPS21, EEF2K, DNAH17, TNPO2, RNF121, AKAP8L, PIF1, CCDC127, PRKCQ, PRR3, MEX3C, MCM5, MRPS26, PAPOLA, HSPA9, NF2, SYCP2L, TRAF3,
SLAMF7, MAZ, SH2D3A, IRX5, NCOR2, CREB5, MTOR, TPRN, SLC25A42, RELL1, CPXM1, DEDD2, NCKAP1L, IPO11, PNPLA3, STRADB, ARHGEF6, ADIRF, ESCO1, MMUT, BIN3, LEO1, TUBA4A, AHRR, NBPF12,
KLHL17, DIMT1, POLK, SLBP, ELOF1, SNRPA1, CHMP4A, DUS1L, TNFRSF14, RTL10, DNAJB9, AGRN, SESN2, TTC39B, MYC, SDHAF2, CLDN12, XPO6, TFAP2A, DYSF, FBXO2, SDHD, PPP1CC, GPR132, BCAM,
LIN9, AXIN2, CARMIL1, PSMA1, TTLL11, NOAZFP, TIMP1, ICAM4, MCMBP, CSRNP1, DENND10, NNT, SAMD10, RPL7A, KDELR2, PBX4, ZAP70, PUF60, ZNF568, DENND1B, IGFLR1, HSD17B1, S100A6, OXCT1, HSPA4,
UBAP1, SMARCA2, CD55, TNS3, PPP1R9B, NDUFA8, ADARB2, WBP4, CD86, TMEM140, FAM135A, USP33, RECQL4, NUS1, MTRF1, DMTN, SEMA3D, KPNA5, SLC48A1, MAPKAP1, TMEM164, HSPH1, KIRREL2, EEF1G, TIRAP,
HGSNAT, CNIH3, FDPS, BDNF, MT2A, TGIF2-RAB5IF, PRPF18, CHAF1B, SIGLEC15, CDIP1, CHMP5, ZNF689, SLC41A3, OR51E1, MTREX, CCDC120, PPP2R5B, SMARCC1, RPP25, ASAP1, IPPK, C1orf35, CNGB1, TRIM59, ABCA7,
TRMT9B, TLE2, DNMT1, REEP3, CAMLG, SRFBP1, ADD1, ZSWIM1, HSPA8, DNAJA2, ACTG1, TRIP12, SLC30A1, ADNP2, QSOX2, EPOR, RNF213, NDUFA3, SLC35E4, LRRC27, WAC, NUBP1, BICRA, CPNE1, MIX23,
CLDN6, PTPN18, RSRC1, TECPR1, ZNF687, RAB5A, RUMY2, PLEKHG1, SLC35G2, FAM174C, RFXANK, RNF126, SERPINH1, SLAMF1, DDX42, ZNF318, MPC2, NIPSNAP2, CLTB, CALN1, GRK5, DUS2, MAJIN, SLC11A2, MBD6,
REG3G, PSME1, DNAL1, AKAP17A, VASH2, KDM5C, COCH, ARRDC2, CALHM6, NLE1, GALNT3, GYG1, PCGF5, NUDT8, PIKFYVE, ATG101, XRN2, LITAF, TOP2B, SLC18A1, PLAU, WDTC1, C1RL, FANCA, JCAD,
IQGAP3, DMTF1, PIAS3, NPLOC4, CCNG2, AEBP2, ZNF808, NRG2, RIC8B, SETDB2, TPRA1, HECTD1, HELLS, EDAR, NRG4, PAFAH2, UBE2L6, PEX2, GLRA2, LIPT1, TLE3, C8orf58, CD52, DENND4A, SEMA6C,
ZNF561, ZNF552, LRRC52, CCDC24, HDAC2, GPR161, CISD2, NUDT2, TOR3A, CBFB, ISY1, BDH1, NTMT1, TNF, LSR, NEU4, AAAS, POLM, IGKC, HLF, LCN15, ALDH1B1, HERC4, CTU2, TUBB4B,
SCLY, SLC35F1, GOLGA4, GTF2B, WASHC2C, COL28A1, SLC26A2, SPTLC3, STARD10, FAM111A, ACAT1, GOLM2, DUS3L, ZFAND6, UBR1, ATP2A2, CEP95, IFRD2, NUP153, ZNF564, SNX16, CORO7-PAM16, MRPS27, TMEM126A, KLHL25,
TRAPPC2B, MIDN, YAF2, TMEM127, SRD5A1, CAPN2, MT-CO3, BAIAP2, AMMECR1L, TSHZ1, DNAJB14, ZMYND12, UQCR11, ENHO, POLD4, HEXIM2, NUBP2, PHC2, LOC102724594, KATNAL1, ARHGAP11B, STK16, PLEKHF2, PSMC4, TMEM120A,
USP9X, ANKRD54, NOL7, RTL8B, TWF1, MGAT4C, P2RY6, FBXO44, CGNL1, TM2D2, ATXN10, LRRC61, FAAP24, PHB2, SIDT1, TMEM258, CHMP2B, EEF1AKMT2, TFDP2, TNPO1, RARS2, ABAT, ACOXL, ZNF92, PLXNB2,
ZBTB34, SASS6, CTSW, CLSTN3, H2BC12, FBXL18, MTBP, LCN2, PSMC1, ATP5F1EP2, MNX1, CYB5R5, REV1, RNH1, IKBIP, RIPK2, PGBD4, POFUT4, ADRA2B, NDUFA9, CPT2, DIAPH2, LRRC56, BRPF1, COQ5,
DNAI2, HEXA, IP6K1, NCBP2, IKZF4, POGLUT1, DSPP, INTS9, MRPL3, CFAP119, ZNF462, LY6G5C, PPM1A, SLC43A2, CXCL16, TINAG, ARHGEF17, N4BP1, MRPL37, KMT5C, TNFSF10, WNT7B, ASMT, ASDURF, TMEM138,
PMM1, ADPGK, OTUD4, SULT6B1, GFI1, LSM3, PEX14, TLDC2, MMP7, ELL3, SELENOI, TANGO2, CORIN, CDKN2D, TEPSIN, EME2, UBE2Q2, ZNF419, LDHAL6B, CFAP97, MELTF, LAMTOR4, RPL36AL, AGAP3, ZNF852,
GPRIN2, TUBGCP5, FBXL16, DAZL, INHBB, ATAD3A, CASP7, POLR2A, DPF3, KCNN1, DARS2, TMEM222, SSR3, SDF2L1, LEPR, STAC2, BNC2, RAD9A, CTRL, OR5B3, MAT2A, UNC93B1, AOAH, KLHDC4, C12orf60,
RGS20, NKAPD1, DGKA, ELP1, CEP57L1, SUPT7L, YDJC, SPICE1, TMEM121, LY86, B4GALNT1, POP7, NGDN, TMEM232, KLHL2, PNPLA8, CD14, FMNL1, PLBD2, SLC29A1, SIN3A, DCUN1D5, ERVK3-1, HINT1, TNFAIP2,
SLC7A11, BDH2, POLR1B, RHBDL3, CSTF2, BKGD, BTBD1, ITM2A, JAK3, NR3C2, FAM149B1, PARP9, PPIB, RAB5C, PLEKHF1, MYO1E, ALDH5A1, NKIRAS1, MFSD11, RXRB, ZNF721, ZNF286A, TMA16, CCDC186, LRIG1,
RNF145, TSLIG2, SPRYD3, SNX33, MED11, E4F1, SLC12A9, ZNF155, SOX6, TAGAP, LDLRAP1, ZDHHC18, MRPS9, EIF2AK1, ODAPH, SEC24D, GABPB2, RAC3, CCDC184, IL13, MYSM1, IGSF5, RRP1, COL16A1, ZBED3,
ZNF503, MARS2, SETD9, KIF2C, ING2, CDHR5, PLAAT5, VPS13C, PTDSS1, ATP5MG, CXCR5, FAM32A, MAPK1IP1L, PIK3C2A, NRDC, LIN54, B3GNT2, FANCD2, KDM1A, APBB2, DNMT3A, IGLV8-61, KRABD2, MAGOH, DLGAP1,
FBXL8, TCF19, DNAJC4, SH2D7, DHRSX, UTP20, RPS12, FAS, IL38, COQ7, DIDO1, PSMB3, DEK, HCFC1, CITED2, TMX4, NMNAT1, CNST, SMAD4, USP42, SLC35A5, PLK1, RAB37, USP35, RAB11FIP1,
P3H1, MAPK6, CFL1, FAM216A, TADA1, HIKESHI, PDGFRB, XRN1, VEGFC, TBCA, ZNF768, PSMC3IP, BLOC1S6, CAMP, CACNA1G, SMG6, CDC37L1, GATA4, UBN1, SYNGR1, CYRIB, CIPC, ZCCHC9, TBC1D9B, UTS2B,
RNF141, QSER1, TTC7B, TAF1D, AP2M1, CA11, TERF1, PI4KA, CBR3, CANX, CA3, ERP44, PELI1, GALNT14, GCHFR, CRNKL1, TEX261, ACTR8, TMED7, PCED1B, HLA-A, COPS3, BAK1, TP73, DNAH2,
NCK2, AKR1B1, SP100, LRGUK, COX6C, FCRL5, SMAD7, CRACR2B, DPYD, DDX5, TAGLN3, RBPJ, MYL5, IL15RA, ASB6, GINM1, SAG, TXNL4B, ABRAXAS2, CAPNS1, SMURF1, NEK1, MEIS3, SAAL1, SAE1,
TIMM23B, PLAA, XXYLT1, PCMTD1, INTS5, CACNG1, DUSP15, ARL6IP5, BOLA3, HARS2, SMIM29, TGDS, SNX11, BLOC1S2, TRPM1, TYK2, PRRT4, SLC25A27, URB2, TUBGCP2, SCML4, NOLC1, DSCAML1, TSPAN15, FAF2,
GDAP2, MTCH2, DIO2, WNT5B, VCPKMT, POLR2E, RRM1, IFT52, SPATA32, HERPUD2, POFUT1, VIPAS39, INF2, HEPH, EPB41L5, COXFA4, THAP4, LANCL1, PRMT6, GNL3L, MCOLN3, NPIPB2, ZEB2, RUNX3, COL6A1
